Lederbergvirus P22: curated Gene Ontology annotations
Source: UniProt-GOA
Evidence codes: EXP inferred from experiment; IDA direct assay; IMP mutant phenotype; IPI physical interaction; ISS sequence or structural similarity

T=7 icosahedral viral capsid (cellular component, GO:0039620)
- 5 (Major capsid protein): part of, IDA PMID:28270620; located in, IDA PMID:21220301

host cell membrane (cellular component, GO:0033644)
- sieA (Superinfection exclusion protein A): part of, IDA PMID:7768804

host cell plasma membrane (cellular component, GO:0020002)
- sieA: located in, EXP PMID:7768804
- 13 (Antiholin): located in, ISS

protein-DNA complex (cellular component, GO:0032993)
- arc (Arc-like DNA binding domain-containing protein): part of, IMP PMID:2914951; part of, IPI with RefSeq:NC_002371.2 PMID:2914951; part of, EXP PMID:8107872

viral capsid (cellular component, GO:0019028)
- 5: located in, IDA PMID:15784254

viral portal complex (cellular component, GO:0046798)
- 1 (Portal protein): part of, IDA PMID:21499245

viral procapsid (cellular component, GO:0046729)
- 5: part of, IDA PMID:26269173; located in, IDA PMID:15784254

viral terminase complex (cellular component, GO:0043493)
- 3 (Terminase, small subunit): part of, IDA PMID:26301600
- 2 (Terminase, large subunit): part of, IDA PMID:26301600

viral terminase, large subunit (cellular component, GO:0098009)
- 2: part of, IDA PMID:26301600

viral terminase, small subunit (cellular component, GO:0097710)
- 3: part of, IDA PMID:26301600

virus tail (cellular component, GO:0098015)
- 4 (Head-to-tail adapter gp4): part of, IDA PMID:16970964

virus tail, fiber (cellular component, GO:0098024)
- 9 (Tail spike protein): located in, IDA PMID:8023158

5'-3' DNA helicase activity (molecular function, GO:0043139)
- 12 (Replicative DNA helicase): enables, ISS

ATP hydrolysis activity (molecular function, GO:0016887)
- 12: enables, ISS

endo-1,3-alpha-L-rhamnosidase activity (molecular function, GO:0052775)
- 9: enables, IDA PMID:383902

identical protein binding (molecular function, GO:0042802)
- 3: enables, IPI with UniProtKB:P04893 PMID:22771211
- 5: enables, IPI with UniProtKB:P26747 PMID:16698545; enables, IPI with UniProtKB:P26747 PMID:20223221; enables, IDA PMID:15784254

sequence-specific DNA binding (molecular function, GO:0043565)
- arc: enables, IMP PMID:2914951; enables, IPI with RefSeq:NC_002371.2 PMID:2914951; enables, EXP PMID:8107872

symbiont entry into host (biological process, GO:0044409)
- 9: involved in, IDA PMID:20817910

symbiont entry into host cell via disruption of host cell wall peptidoglycan (biological process, GO:0098932)
- 4: involved in, IDA PMID:14763988

symbiont genome ejection through host cell envelope, short tail mechanism (biological process, GO:0099002)
- 1: involved in, IDA PMID:21499245
- 4: involved in, IDA PMID:21499245
- 16 (Internal virion protein gp16): involved in, IDA PMID:29590587; involved in, IDA PMID:26245366
- 20 (Internal virion protein gp20): involved in, IDA PMID:26245366; involved in, IDA PMID:29590587
- 7 (Internal virion protein gp7): involved in, IDA PMID:26245366; involved in, IDA PMID:29590587

viral DNA genome packaging (biological process, GO:0019073)
- 1: involved in, IMP PMID:28242514

viral DNA genome packaging, headful (biological process, GO:0098006)
- 1: involved in, IMP PMID:1569567

viral procapsid maturation (biological process, GO:0046797)
- 5: involved in, IMP PMID:26269173; involved in, IDA PMID:15784254

virion assembly (biological process, GO:0019068)
- 1: involved in, IDA PMID:30787152

virion attachment to host cell (biological process, GO:0019062)
- 9: involved in, IDA PMID:20817910
